# MSC (musculin)

Organism: Homo sapiens
Source: DoRothEA, low-confidence levels D and E
Confidence scale: A (highest, curated) to E (lowest, predicted from motifs or co-expression)

Confidence D, negative mode of regulation (5):
- LTA (lymphotoxin alpha)
- CDC25A (cell division cycle 25A)
- MCM7 (minichromosome maintenance complex component 7)
- DKK1 (dickkopf Wnt signaling pathway inhibitor 1)
- CDC6 (cell division cycle 6)

Confidence D, positive mode of regulation (6):
- CTLA4 (cytotoxic T-lymphocyte associated protein 4)
- FOXP3 (forkhead box P3)
- IL2RA (interleukin 2 receptor subunit alpha)
- MMP2 (matrix metallopeptidase 2)
- IL10 (interleukin 10)
- IFNG (interferon gamma)
